Gene list: cis-Golgi network (GO:0005801)
Species: Drosophila melanogaster
Database: FlyEnrichr library GO Cellular Component 2018
Set type: genes annotated to a Gene Ontology cellular component

Genes (9):
- gammaCOP (Coat Protein (coatomer) gamma)
- garz (gartenzwerg)
- GM130 (Golgi matrix protein 130 kD)
- Gos28 (Golgi SNARE, 28 kDa)
- KdelR (KDEL receptor)
- loj (logjam)
- Slh (SLY-1 homologous)
- Syx5 (Syntaxin 5)
- Trs33 (TRAPP subunit 33)
